Organism: Sus scrofa
Source: Gene Ontology annotations
Aspect: biological process
Further genes annotated only to more specific terms: 340
Evidence codes: IBA biological aspect of ancestor; IEA electronic annotation; ISS sequence or structural similarity

Genes annotated directly (3):
- BAG6 (BAG cochaperone 6): involved in, IEA; ISS
- DDI1 (DNA damage inducible 1 homolog 1): involved in, IBA; IEA
- VCP (valosin containing protein): involved in, IEA; ISS

Genes annotated directly: involved in, IEA (20):
A0A4X1USS0 DTX4 FAF2 MARCHF6 NR1D1 NUB1 PRPF19 PSMA1 PSMA2 PSMA4 PSMA5 PSMA6 PSMA8 PSMB1 PSMB2 PSMB3 PSMB4 PSMB7 RNF41 TRIM21

GO term: proteasomal protein catabolic process
The chemical reactions and pathways resulting in the breakdown of a protein or peptide by hydrolysis of its peptide bonds that is mediated by the proteasome.
Identifier: GO:0010498
Synonyms: proteasome-mediated protein catabolic process; proteasome-mediated protein catabolism
Parent terms: is a protein catabolic process
Child terms with annotated genes: proteasomal ubiquitin-independent protein catabolic process (3); ERAD pathway (81); proteasome-mediated ubiquitin-dependent protein catabolic process (290)
